microRNA set: CR2
Species: Homo sapiens
Database: miEAA, miRTarBase mature

microRNAs (1):
- hsa-miR-132-3p
